Set: increased monocyte cell number
Species: Mus musculus (genes given as human orthologs)
Database: Harmonizome dataset MPO Gene-Phenotype Associations
Link: http://www.informatics.jax.org/searches/Phat.cgi?id=MP:0000220
Set type: phenotype
Association: gene-phenotype associations from phenotyping studies of knockout mice
Measurement: association by various assays depending on phenotype

Genes (79):
GPR68, FLT3, SPTA1, DIDO1, FUT4, ESR2, SGPL1, FOXP3, PRSS50, NFKBIA, PTPN6, ID1, ITGB2, MPO, MMP9, ELMOD1, RUNX1, TNIP1, AIRE, KMT2A, JAK2, BCL6B, EPAS1, BACH2, UNC13D,
ICAM1, EN1, MEFV, ZFP36, TSPAN33, TBK1, IFNG, ITGAL, WAS, BCL2L11, IL4R, ABCG1, SMAD3, SETD5, HRG, NF1, NLRC3, TWSG1, DLL1, GNAI2, SLC35C1, INPP5D, ITGB3, ZBTB46, GFI1,
ASXL1, TMUB1, PIK3CG, LCN2, FZD9, B3GNT6, TGFB1, MIR122, DIAPH1, PDLIM7, RAF1, IL2RG, THBS1, GIMAP6, SELL, TET2, NLRP3, FES, ZFPM1, SPNS2, JAK3, SH2B3, PRKDC, B9D1, MPZ,
VCAM1, NPM1, BMAL1, PIK3C2A
